Gene list: PMC4521019 F2
Species: Homo sapiens
Database: Enrichr library PFOCR Pathways 2023
Study: PMC4521019
Set type: genes read from a pathway figure of a published paper
Resource: https://pfocr.wikipathways.org/

Genes (9):
HFE SMAD4 BMP6 STAT3 JAK2 SMAD5 TFR2 JAK1 SMAD1
